GO term: meiosis I
Species: Xenopus laevis
Database: Gene Ontology annotations
Description: The first meiotic nuclear division in which homologous chromosomes are paired and segregated from each other, producing two haploid daughter nuclei.
Identifier: GO:0007127
Synonyms: meiosis I nuclear division
Parent terms: is a meiosis I cell cycle process; is a meiotic nuclear division
Child terms with annotated genes: reciprocal meiotic recombination (7); male meiosis I (2); female meiosis I (2); homologous chromosome segregation (6)
Aspect: biological process
Evidence codes: IEA electronic annotation

Genes annotated directly (3):
- msh5.L (mutS homolog 5 L homeolog): acts upstream of or within, IEA
- mus81.L (MUS81 structure-specific endonuclease subunit L homeolog): acts upstream of or within, IEA
- atm.L (ATM serine/threonine kinase L homeolog): acts upstream of or within, IEA

Further genes annotated to more specific terms (17):
- trip13.L (thyroid hormone receptor interactor 13 L homeolog)
- ddx4.L (DEAD-box helicase 4 L homeolog)
- c4h1orf146.L (chromosome 4 C1orf146 homolog L homeolog)
- ccnb1ip1.L (cyclin B1 interacting protein 1, E3 ubiquitin protein ligase L homeolog)
- spata22.L (spermatogenesis associated 22 L homeolog)
- bag6.L (BAG cochaperone 6 L homeolog)
- syce2.L (synaptonemal complex central element protein 2 L homeolog)
- hormad1.S (HORMA domain containing 1 S homeolog)
- rnf212b.L (ring finger protein 212B L homeolog)
- ndc80.S (NDC80 kinetochore complex component S homeolog)
- shoc1.L (shortage in chiasmata 1 L homeolog)
- ndc80.L (NDC80 kinetochore complex component L homeolog)
- mybl1.L (MYB proto-oncogene like 1 L homeolog)
- bag6.S (BAG cochaperone 6 S homeolog)
- fignl1.L (fidgetin-like 1 L homeolog)
- dmc1.L (DNA meiotic recombinase 1 L homeolog)
- cenps.L (centromere protein S L homeolog)
